Gene list: gimap4
Species: Homo sapiens
Database: Harmonizome dataset GeneRIF Biological Term Annotations
Description: GTPase, IMAP family member 4. This gene encodes a protein belonging to the GTP-binding superfamily and to the immuno-associated nucleotide (IAN) subfamily of nucleotide-binding proteins. The encoded protein of this gene may be negatively regulated by T-cell acute lymphocytic leukemia 1 (TAL1). In humans, the IAN subfamily genes are located in a cluster at 7q36.1. [provided by RefSeq, Jul 2008] (NCBI Entrez Gene Database, 55303)
Set type: biological term
Association: gene-biological term associations from literature-supported statements describing functions of genes
Measurement: association by literature curation

Genes (2):
- GIMAP1 (GTPase, IMAP family member 1)
- GIMAP4 (GTPase, IMAP family member 4)
